Organism: Homo sapiens
Source: DSigDB
Evidence: ChEMBL activity

Targets (6):
- ATAD5 (ATPase family AAA domain containing 5): Potency 11577.4 nM
- CYP3A4 (cytochrome P450 family 3 subfamily A member 4): Potency 12589.3 nM
- HPGD (15-hydroxyprostaglandin dehydrogenase): Potency 15848.9 nM
- NPC1 (NPC intracellular cholesterol transporter 1): Potency 2511.9 nM
- RAB9A (RAB9A, member RAS oncogene family): Potency 2511.9 nM
- SMN1; SMN2: Potency 14125.4 nM

Compound: piperine
